Compound: PD132138
Species: Homo sapiens
Database: Probes & Drugs

Targets (6):
- HPGD (15-hydroxyprostaglandin dehydrogenase): biochemical pActivity 4.85
- CYP1A2 (cytochrome P450 family 1 subfamily A member 2): biochemical pActivity 6.6
- CYP3A4 (cytochrome P450 family 3 subfamily A member 4): biochemical pActivity 4.9
- CYP2C19 (cytochrome P450 family 2 subfamily C member 19): biochemical pActivity 5.4
- CYP2C9 (cytochrome P450 family 2 subfamily C member 9): biochemical pActivity 4.8
- CYP2D6 (cytochrome P450 family 2 subfamily D member 6 (gene/pseudogene)): biochemical pActivity 5.1
